GO term: integrin binding
Species: Drosophila melanogaster
Database: Gene Ontology annotations
Description: Binding to an integrin.
Identifier: GO:0005178
Parent terms: is a signaling receptor binding; is a protein-containing complex binding; is a cell adhesion molecule binding
Aspect: molecular function
Evidence codes: IBA biological aspect of ancestor; IDA direct assay; IEA electronic annotation; IPI physical interaction; ISS sequence or structural similarity

Genes annotated directly (6):
- CG11807 (uncharacterized protein): enables, IEA
- CG17211 (uncharacterized protein): enables, ISS
- Tig (Tiggrin): enables, IPI with if, mys PMID:7924982
- plx (pollux): enables, IDA PMID:8654926
- Ret (Ret oncogene): enables, IPI with mys PMID:25764303
- rhea (rhea): enables, IPI with mys PMID:16569666; IBA

Genes annotated directly: enables, IBA (7):
- Itgbn (Integrin betanu subunit)
- mys (myospheroid)
- Mer (Merlin)
- Fit1 (Fermitin 1)
- sas (stranded at second)
- Fit2 (Fermitin 2)
- Ccn (Ccn)
